Abnormal eye physiology
Homo sapiens, Human Phenotype Ontology gene annotations

A functional anomaly of the eye.

Identifier: HP:0012373
Parent terms: is a Abnormality of the eye
Child terms with annotated genes: Abnormality of eye movement (1925); Glaucoma (403); Abnormality of vision (1404); Ptosis (811); Abnormality of refraction (754); Lacrimation abnormality (93); Abnormal pupillary function (103); Hemorrhage of the eye (53); Decreased corneal sensation (5); Abnormal intraocular pressure (36); Staring gaze (12); Abnormal extraocular muscle physiology (2); Abnormal visual electrophysiology (291); Asthenopia (1); Abnormal corneal reflex (12); Corneal foreign body sensation (1); Inflammatory abnormality of the eye (231); Ocular pain (16)
Further genes annotated only to more specific terms: 2655

Genes with this phenotype in their diseases (7):
- LDLR (low density lipoprotein receptor): Homozygous familial hypercholesterolemia (ORPHA:391665, very rare)
- ABCG8 (ATP binding cassette subfamily G member 8): Homozygous familial hypercholesterolemia (ORPHA:391665, very rare)
- LDLRAP1 (low density lipoprotein receptor adaptor protein 1): Homozygous familial hypercholesterolemia (ORPHA:391665, very rare)
- ABCG5 (ATP binding cassette subfamily G member 5): Homozygous familial hypercholesterolemia (ORPHA:391665, very rare)
- APOB (apolipoprotein B): Homozygous familial hypercholesterolemia (ORPHA:391665, very rare)
- PCSK9 (proprotein convertase subtilisin/kexin type 9): Homozygous familial hypercholesterolemia (ORPHA:391665, very rare)
- PIGT (phosphatidylinositol glycan anchor biosynthesis class T): Intellectual disability-seizures-hypophosphatasia-ophthalmic-skeletal anomalies syndrome (ORPHA:369837, frequent)
